Organism: Mus musculus
Source: Gene Ontology annotations
Aspect: biological process
Evidence codes: IBA biological aspect of ancestor; IEA electronic annotation; ISO sequence orthology; ISS sequence or structural similarity

Genes annotated directly (5):
- Slc7a8 (solute carrier family 7 (cationic amino acid transporter, y+ system), member 8): involved in, IEA; ISO
- Slc3a2 (solute carrier family 3 (activators of dibasic and neutral amino acid transport), member 2): involved in, ISS; IBA; ISO; IEA
- Slc6a14 (solute carrier family 6 (neurotransmitter transporter), member 14): involved in, ISO
- Slc7a4 (solute carrier family 7 (cationic amino acid transporter, y+ system), member 4): involved in, ISS; IEA; ISO
- Slc7a5 (solute carrier family 7 (cationic amino acid transporter, y+ system), member 5): involved in, IEA; ISO

GO term: L-leucine import across plasma membrane
The directed movement of L-leucine from outside of a cell, across the plasma membrane and into the cytosol.
Identifier: GO:1903801
Synonyms: L-leucine import into cell; leucine uptake
Parent terms: is a L-leucine transport; is a amino acid import across plasma membrane; is a L-alpha-amino acid transmembrane transport
